ZONIPORIDE
Homo sapiens, Probes & Drugs

Targets (5):
- OPRD1 (opioid receptor delta 1): biochemical pActivity 6.64
- OPRK1 (opioid receptor kappa 1): biochemical pActivity 6.67
- OPRM1 (opioid receptor mu 1): biochemical pActivity 6.94
- SLC9A1 (solute carrier family 9 member A1): biochemical pActivity 7.23; cellular pActivity 7.54
- SLC9A2 (solute carrier family 9 member A2): biochemical pActivity 4.92; cellular pActivity 4.92
